influenza
Rattus norvegicus, Alliance of Genome Resources disease annotations

A viral infectious disease that results in infection, located in respiratory tract, has material basis in Influenzavirus A (Alphainfluenzavirus), has material basis in Influenzavirus B (Betainfluenzavirus), or has material basis in Influenzavirus C (Gammainfluenzavirus), which are transmitted by droplet spread of oronasal secretions during coughing, sneezing, or talking from an infected person. It is a highly contagious disease that affects birds and mammals and has symptom chills, has symptom fever, has symptom sore throat, has symptom runny nose, has symptom muscle pains, has symptom severe headache, has symptom cough, and has symptom weakness.

Identifier: DOID:8469
Synonyms: flu; grippe; influenza with non-respiratory manifestation; influenza with other manifestations
Parent terms: is a respiratory system disease; is a Orthomyxoviridae Infections
Child terms with annotated genes: swine influenza (2); avian influenza (4)
Evidence codes: IEA electronic annotation; IMP mutant phenotype

Associated genes (48):
- Abo (ABO, alpha 1-3-N-acetylgalactosaminyltransferase and alpha 1-3-galactosyltransferase): implicated via orthology, IEA based on ABO (Hsa)
- Abo2 (histo-blood group ABO system transferase 2): implicated via orthology, IEA based on ABO (Hsa)
- Abo3 (histo-blood group ABO system transferase 3): implicated via orthology, IEA based on ABO (Hsa)
- Cat (catalase): implicated via orthology, IEA based on CAT (Hsa)
- Ccr5 (C-C motif chemokine receptor 5): implicated via orthology, IEA based on CCR5 (Hsa)
- Cd209a (CD209a molecule): marker via orthology, IEA based on CD209 (Hsa)
- Cd209al1 (CD209a molecule like 1): marker via orthology, IEA based on CD209 (Hsa)
- Cd209al3 (CD209a molecule like 3): marker via orthology, IEA based on CD209 (Hsa)
- Cd209c (CD209c molecule): marker via orthology, IEA based on CD209 (Hsa)
- Cd209d (CD209d molecule): marker via orthology, IEA based on CD209 (Hsa)
- Cd209e (CD209e molecule): marker via orthology, IEA based on CD209 (Hsa)
- Cd209el1 (CD209e molecule like 1): marker via orthology, IEA based on CD209 (Hsa)
- Cd274 (CD274 molecule): marker via orthology, IEA based on CD274 (Hsa)
- Crp (C-reactive protein): marker via orthology, IEA based on CRP (Hsa)
- Csf2 (colony stimulating factor 2): implicated via orthology, IEA based on CSF2 (Hsa)
- Duox1 (dual oxidase 1): marker via orthology, IEA based on DUOX1 (Hsa)
- Hbb-b1 (hemoglobin, beta adult major chain): implicated via orthology, IEA based on HBB (Hsa)
- Hbb-bt (hemoglobin, beta adult t chain): implicated via orthology, IEA based on HBB (Hsa)
- Hbbl1 (hemoglobin subunit beta like 1): implicated via orthology, IEA based on HBB (Hsa)
- Ifitm2 (interferon induced transmembrane protein 2): implicated via orthology, IEA based on IFITM3 (Hsa)
- Ifitm2-ps2 (interferon induced transmembrane protein 2, pseudogene 2): implicated via orthology, IEA based on IFITM3 (Hsa)
- Ifitm3 (interferon induced transmembrane protein 3): implicated via orthology, IEA based on IFITM3 (Hsa)
- Ifitm3-ps1 (interferon induced transmembrane protein 3, pseudogene 1): implicated via orthology, IEA based on IFITM3 (Hsa)
- Ifitm3-ps2 (interferon induced transmembrane protein 3, pseudogene 2): implicated via orthology, IEA based on IFITM3 (Hsa)
- Il13 (interleukin 13): marker via orthology, IEA based on IL13 (Hsa)
- Il15 (interleukin 15): implicated via orthology, IEA based on IL15 (Hsa)
- Il1rn (interleukin 1 receptor antagonist): marker via orthology, IEA based on IL1RN (Hsa) | implicated via orthology, IEA based on IL1RN (Hsa)
- Il2 (interleukin 2): marker via orthology, IEA based on IL2 (Hsa)
- Il27 (interleukin 27): marker via orthology, IEA based on IL27 (Hsa)
- Kir3dl1 (killer cell immunoglobulin like receptor, three Ig domains and long cytoplasmic tail 1): implicated via orthology, IEA based on KIR3DS1 (Hsa)
- LOC100911252 (peptidyl-prolyl cis-trans isomerase A-like): implicated via orthology, IEA based on PPIA (Hsa)
- Mx1 (MX dynamin like GTPase 1): implicated via orthology, IEA based on MX1 (Hsa)
- Mx2 (MX dynamin like GTPase 2): implicated via orthology, IEA based on MX1 (Hsa)
- Ppia (peptidylprolyl isomerase A): implicated via orthology, IEA based on PPIA (Hsa)
- Ppial4d (peptidylprolyl isomerase A (cyclophilin A)-like 4D): implicated via orthology, IEA based on PPIA (Hsa)
- RT1-A1 (RT1 class Ia, locus A1): marker via orthology, IEA based on HLA-G (Hsa)
- RT1-A2 (RT1 class Ia, locus A2): marker via orthology, IEA based on HLA-G (Hsa)
- RT1-CE1 (RT1 class I, locus1): marker via orthology, IEA based on HLA-G (Hsa)
- RT1-CE11 (RT1 class I, locus CE11): marker via orthology, IEA based on HLA-G (Hsa)
- RT1-CE16 (RT1 class I, locus CE16): marker via orthology, IEA based on HLA-G (Hsa)
- RT1-CE2 (RT1 class I, locus CE2): marker via orthology, IEA based on HLA-G (Hsa)
- RT1-Db1 (RT1 class II, locus Db1): implicated via orthology, IEA based on HLA-DRB1 (Hsa)
- RT1-Db2 (RT1 class II, locus Db2): implicated via orthology, IEA based on HLA-DRB1 (Hsa)
- RT1-M3-1 (RT1 class Ib, locus M3, gene 1): marker via orthology, IEA based on HLA-G (Hsa)
- Sftpd (surfactant protein D): implicated, IMP PMID:16787926
- Tlr2 (toll-like receptor 2): marker via orthology, IEA based on TLR2 (Hsa)
- Tnf (tumor necrosis factor): marker via orthology, IEA based on TNF (Hsa)
- Tnfrsf1a (TNF receptor superfamily member 1A): marker via orthology, IEA based on TNFRSF1A (Hsa)

Further genes annotated to more specific terms (4):
Ace2, Aicda, Pik3cg, Ptgs2
